Gene set: PA2G4
Species: Homo sapiens
Database: Harmonizome dataset Pathway Commons Protein-Protein Interactions
Description: proliferation-associated 2G4, 38kDa. This gene encodes an RNA-binding protein that is involved in growth regulation. This protein is present in pre-ribosomal ribonucleoprotein complexes and may be involved in ribosome assembly and the regulation of intermediate and late steps of rRNA processing. This protein can interact with the cytoplasmic domain of the ErbB3 receptor and may contribute to transducing growth regulatory signals. This protein is also a transcriptional co-repressor of androgen receptor-regulated genes and other cell cycle regulatory genes through its interactions with histone deacetylases. This protein has been implicated in growth inhibition and the induction of differentiation of human cancer cells. Six pseudogenes, located on chromosomes 3, 6, 9, 18, 20 and X, have been identified. [provided by RefSeq, Jul 2008] (NCBI Entrez Gene Database, 5036)
Link: http://www.ncbi.nlm.nih.gov/gene/5036
Set type: interacting protein
Association: protein-protein associations from low-throughput or high-throughput protein-protein interaction data
Measurement: association by data aggregation

Genes (615):
AARS1, ABCF1, ACACA, ACADVL, ACLY, ACOT13, ACTBL2, ACTN4, ACTR3, ADSL, AFDN, AHNAK, AIMP2, AKR1C1, AKT1, ALB, ALDH1B1, ALDH2, ALDH7A1, ALDH9A1, ALDOA, ALYREF, AMBRA1, ANKFY1, ANP32B,
ANXA1, ANXA2, ANXA5, AP2A1, AP2A2, AP2B1, AP2M1, APEX1, APOBEC3C, AR, ARF1, ARF3, ARF6, ARG1, ARHGEF1, ARL2, ARPC3, ARPC4, ASNS, ASS1, ATG13, ATG5, ATG7, ATP5F1A, ATP5F1B,
ATP5F1C, ATP6V0A1, ATP6V1B2, ATR, BAG2, BAG6, BMP2K, BROX, BZW2, C11orf68, C1QBP, CACYBP, CALR, CAND1, CANX, CAP1, CAPRIN1, CAPZA1, CAPZB, CBR1, CBX3, CCT2, CCT4, CCT5, CD2BP2,
CDK1, CDK2, CELF2, CFL1, CKAP5, CLIC2, CLIC5, CLNS1A, CLTB, CLTC, CNN2, CNOT1, COMT, COPA, COPB1, COPB2, COPE, COPRS, CORO1B, CORO1C, CPNE1, CPSF6, CPSF7, CPVL, CSNK2A1,
CSNK2B, CWC27, DAB2, DCAF1, DCAF11, DCAF17, DCAF5, DDA1, DDB1, DDB2, DDX1, DDX18, DDX23, DDX24, DDX39A, DDX39B, DDX47, DDX5, DDX6, DENR, DHX15, DHX30, DHX38, DIAPH1, DIMT1,
DLD, DNAJB1, DNAJC8, DSC1, E2F1, ECHS1, ECPAS, EEF1B2, EEF2, EEF2K, EFTUD2, EIF2A, EIF2S2, EIF2S3, EIF3A, EIF3B, EIF3F, EIF3K, EIF4A1, EIF4A3, EIF4H, EIF5, EIF5B, EIF6, ELAVL1,
EMG1, ENO1, EPB41, EPN1, EPS15, ERBB3, ERLIN2, ESD, ESYT1, ESYT2, ETFA, EXOSC5, FARSB, FASN, FAU, FDFT1, FEN1, FERMT3, FKBP4, FLNA, FLNB, FLOT1, FLOT2, FMR1, FN1,
FOXO3, FSCN1, FUS, FXR2, G3BP1, G6PD, GABARAPL2, GALE, GANAB, GAR1, GART, GDI2, GLRX3, GLUD1, GMPS, GNAI3, GOT2, GPI, GSTK1, GSTO1, GTF2F2, GTPBP4, H1-1, H1-5, H2AC1,
H2AZ2, H2BC11, H2BC12L, HADH, HADHA, HADHB, HDAC1, HDAC2, HDAC5, HK1, HLA-B, HMGA1, HMGA2, HMGB1, HMGB2, HMGB3, HNRNPA1, HNRNPAB, HNRNPD, HNRNPDL, HNRNPF, HNRNPH2, HNRNPK, HNRNPL, HNRNPR,
HNRNPU, HSD17B4, HSP90B1, HSPA1B, HSPA4, HSPA5, HSPG2, IDH3A, IDI1, IGF2BP2, IGF2BP3, IGF2R, IKBKE, IKBKG, ILF3, ILK, IMPDH2, IPO4, IPO5, IQGAP1, ITGA4, ITGA5, ITGAV, ITGB1, KANK2,
KARS1, KIDINS220, KPNA2, KPNB1, KRT1, KRT10, KRT17, KRT18, KRT2, KRT31, KRT5, KRT77, LAP3, LARS1, LASP1, LCP1, LDHA, LDHB, LGALS1, LIG4, LONP1, LRBA, LRPPRC, LRRC59, LSM12,
LTA4H, MACF1, MAP1LC3A, MAP2, MAP4, MAPRE1, MAX, MCM2, MCM3, MCM6, MDH2, MDM2, MDN1, METAP2, MPP1, MRM3, MRPL13, MRPS23, MRPS28, MRPS34, MRPS6, MRTO4, MSN, MTA2, MTOR,
MYC, MYH10, MYH2, MYH4, MYH9, MYL12B, MYL4, MYL6, NAA15, NAA38, NACA, NACA4P, NAMPT, NANS, NAPA, NAPG, NARS1, NAT10, NCBP1, NDUFA2, NDUFA5, NDUFA9, NDUFS3, NDUFV2, NECAP2,
NELFB, NHP2, NIPSNAP1, NIPSNAP2, NME1, NMT1, NOC3L, NOP58, NPEPPS, NPM1, NRBF2, NUCLEOLIN, NUP155, NUP205, NUP210, OLA1, P4HB, PABPC1, PABPN1, PAFAH1B2, PAICS, PAK1, PARP1, PCBP1, PCNA,
PDAP1, PDCD10, PDCD5, PDCD6IP, PDHB, PDIA3, PDIA4, PDIA6, PDLIM5, PDPK1, PELP1, PFAS, PFKL, PFKP, PFN1, PGAM5, PGK1, PGM1, PHB1, PHGDH, PI4KA, PICALM, PIK3C2A, PKM, POLR1C,
POLR2C, PPIA, PPIB, PPID, PPP1CA, PPP1R8, PPP2CA, PPP2R1A, PRDX3, PRDX6, PRKAA1, PRKAA2, PRKAB1, PRKAB2, PRKAG1, PRKCA, PRKCB, PRKCD, PRKCG, PRKDC, PRMT1, PRMT5, PRP4K, PRPF19, PRPF3,
PRPF31, PRPF4, PRPF6, PRPF8, PRPS2, PSIP1, PSMA2, PSMA5, PSMA6, PSMB1, PSMB2, PSMB3, PSMB5, PSMC6, PSMD11, PSMD13, PSMD2, PSMG1, PSMG2, PTBP1, PTGES3, PUF60, QARS, QKI, RAB10,
RAB11B, RAB35, RAB5C, RAB7A, RAC1, RACK1, RAE1, RALY, RAN, RAP1B, RAP2B, RB1, RBBP4, RBM12, RBMX, RCC1, RCC2, RCN1, RNF20, RNH1, RPA1, RPA2, RPL10A, RPL11, RPL12,
RPL13A, RPL14, RPL15, RPL18, RPL18A, RPL21, RPL22L1, RPL23A, RPL24, RPL27, RPL27A, RPL28, RPL29, RPL30, RPL31, RPL35, RPL36, RPL4, RPL5, RPL6, RPL7, RPL8, RPLP0, RPLP2, RPN1,
RPS10, RPS15, RPS16, RPS23, RPS24, RPS25, RPS26, RPS27L, RPS7, RRP8, RSU1, RTCB, RTRAF, RUVBL2, SAR1A, SARS1, SART1, SCRIB, SEC22B, SEC23B, SEC24C, SEC61B, SEPTIN2, SEPTIN9, SERBP1,
SET, SF1, SF3A3, SF3B1, SFXN1, SGK1, SH3GLB1, SH3GLB2, SHMT2, SIN3A, SIPA1, SLC25A1, SLC3A2, SMAP2, SMCHD1, SNAP23, SND1, SNRNP200, SNRNP27, SNRNP40, SNRNP70, SNRPA, SNRPB, SNRPD3, SNRPE,
SNU13, SPTBN1, SRI, SRM, SRP14, SRSF1, SRSF3, SRSF6, SRSF9, SSB, SSBP1, SSRP1, ST13, STIP1, STOM, STON2, STRAP, STUB1, STX4, STXBP3, SUB1, SUMO1, SUMO2, SUMO3, SUMO4,
SUPT16H, SUPT5H, SYNCRIP, TAF1, TAGLN2, TARS1, TBL2, TERF1, TFAM, TFRC, TGM2, TK1, TKT, TLN1, TOP1, TP53, TPM3, TPR, TRAF6, TRAP1, TRMT10C, TSR2, TTC9C, TTLL12, TUBB4B,
TUBB6, TXNL4A, U2AF1, UBA1, UBA5, UBC, UBE2I, UBE2L3, UBE2M, UBE2N, UBL4A, UFC1, UFM1, ULK1, USP15, USP39, VAPA, VARS1, VASP, VCL, VPS26A, VPS28, VPS35, WARS1, WDTC1,
XPO1, XRCC5, XRCC6, YBX1, YES1, YTHDF2, YWHAB, YWHAE, YWHAG, YWHAH, YWHAQ, YWHAZ, ZRANB2, ZW10, ZYX
